Structure: CP8
Species: Caenorhabditis elegans
Database: Alliance of Genome Resources curated wild-type expression
Description: Male specific interneuron, project into preanal ganglion
Identifier: WBbt:0004888
Parent terms: is a CP neuron

Genes expressed here (3):
- pdf-1 (Pigment dispersing factor homolog pdf-1): (Nematoda Life Stage, in situ reporter) PMID:23143519
- tph-1 (Biopterin-dependent aromatic amino acid hydroxylase family profile domain-containing protein): (Nematoda Life Stage, in situ reporter) PMID:33378642
- bnc-1 (Basonuclin zinc finger protein homolog): (larva Ce, expression assay) PMID:28056346; (Nematoda Life Stage, expression assay) PMID:28677525; 1 more
